Organism: Homo sapiens
Source: Harmonizome dataset Sanger Dependency Map Cancer Cell Line Proteomics
Set type: cell line
Association: gene-cell line associations by differential expression of genes across cell lines
Measurement: protein expression by mass spectrometry

Higher abundance (99):
AAAS, ABCB1, ABCC2, ABCC3, ABCD3, AGL, AKAP1, AKR1B10, AKR1C3, AKR1D1, ALDH1A1, ALDH3A2, ALG5, ANXA4, AP1AR, ARK2N, ASPH, ATP2A2, ATP7A, BCL2L13, BLOC1S5, C17orf75, C20orf204, CEACAM6, CEPT1,
CES1, CHMP6, COA3, COIL, CRYZ, CSNK1A1, CYB5A, DBT, DDOST, DERL1, DHCR24, DNAJC3, EI24, EPHX1, ERMP1, FCF1, FECH, FRMD8, FRRS1, G6PD, GAB2, GCLM, GNA13, GNAS, GSR,
HACD3, HDHD3, HSD3B1, IGSF3, KIF13B, KRT1, KRT17, LACTB2, LCLAT1, LIG3, LOC105375028, LRCH2, LRRC8A, ME1, MGST1, MRPL10, MRPL53, MRPS24, MYO1D, PARN, PHF23, PIGK, PIGT, POLE, RAB10,
RAP2B, RPS6KB1, SKA3, SLC12A2, SLC38A1, SPP1, SPTLC1, SRC, STT3B, SYNGR2, SYNM, TKT, TNFAIP2, TOR4A, TRAM1, TUSC3, TXNRD1, TXNRD2, UAP1, UBAC2, UGDH, UGT1A6, YEATS2, YRDC

Lower abundance (99):
- ABCC5 (ATP binding cassette subfamily C member 5)
- ABTB3 (ankyrin repeat and BTB domain containing 3)
- ACTG1P22 (actin gamma 1 pseudogene 22)
- ADI1 (acireductone dioxygenase 1)
- ANXA6 (annexin A6)
- APLF (aprataxin and PNKP like factor)
- APOM (apolipoprotein M)
- ASPA (aspartoacylase)
- ATP6V0A2 (ATPase H+ transporting V0 subunit a2)
- BACC1 (BPTF associated chromatin complex component 1)
- BIN1 (bridging integrator 1)
- C9orf40 (chromosome 9 open reading frame 40)
- CACNA1F (calcium voltage-gated channel subunit alpha1 F)
- CAPG (capping actin protein, gelsolin like)
- CCDC12 (coiled-coil domain containing 12)
- CFAP20 (cilia and flagella associated protein 20)
- CFAP70 (cilia and flagella associated protein 70)
- CHMP5 (charged multivesicular body protein 5)
- COA1 (cytochrome c oxidase assembly factor 1)
- COA4 (cytochrome c oxidase assembly factor 4 homolog)
- COMMD9 (COMM domain containing 9)
- CTSZ (cathepsin Z)
- DCDC2 (doublecortin domain containing 2)
- DCTN5 (dynactin subunit 5)
- EXOC8 (exocyst complex component 8)
- FNTA (farnesyltransferase, CAAX box, subunit alpha)
- FOXA1 (forkhead box A1)
- FREM3 (FRAS1 related extracellular matrix 3)
- GABARAPL2 (GABA type A receptor associated protein like 2)
- GATAD1 (GATA zinc finger domain containing 1)
- GPATCH1 (G-patch domain containing 1)
- GUK1 (guanylate kinase 1)
- HMMR (hyaluronan mediated motility receptor)
- JUND (JunD proto-oncogene, AP-1 transcription factor subunit)
- KANK1 (KN motif and ankyrin repeat domains 1)
- KDM3B (lysine demethylase 3B)
- KIF11 (kinesin family member 11)
- LRRC20 (leucine rich repeat containing 20)
- MBD1 (methyl-CpG binding domain protein 1)
- MED21 (mediator complex subunit 21)
- MSRB3 (methionine sulfoxide reductase B3)
- MTX3 (metaxin 3)
- NELFCD (negative elongation factor complex member C/D)
- NID1 (nidogen 1)
- NIF3L1 (NGG1 interacting factor 3 like 1)
- NUDT1 (nudix hydrolase 1)
- NUSAP1 (nucleolar and spindle associated protein 1)
- NXF1 (nuclear RNA export factor 1)
- OPTN (optineurin)
- PARD3 (par-3 family cell polarity regulator)
- PDCD2L (programmed cell death 2 like)
- POFUT2 (protein O-fucosyltransferase 2)
- POLR3F (RNA polymerase III subunit F)
- PPP2R5A (protein phosphatase 2 regulatory subunit B'alpha)
- PQBP1 (polyglutamine binding protein 1)
- PRIM1 (DNA primase subunit 1)
- PSMG2 (proteasome assembly chaperone 2)
- PTER (phosphotriesterase related)
- PWP2 (PWP2 small subunit processome component)
- RAB34 (RAB34, member RAS oncogene family)
- RBMS1 (RNA binding motif single stranded interacting protein 1)
- RNA5SP422 (RNA, 5S ribosomal pseudogene 422)
- RNASEH2B (ribonuclease H2 subunit B)
- SCAF1 (SR-related CTD associated factor 1)
- SCRN1 (secernin 1)
- SERPINH1 (serpin family H member 1)
- SHOC2 (SHOC2 leucine rich repeat scaffold protein)
- SIGMAR1 (sigma receptor chaperone 1)
- SIRPA (signal regulatory protein alpha)
- SNF8 (SNF8 subunit of ESCRT-II)
- SPC25 (SPC25 component of NDC80 kinetochore complex)
- SRP19 (signal recognition particle 19)
- STARD7 (StAR related lipid transfer domain containing 7)
- STAT6 (signal transducer and activator of transcription 6)
- STK39 (serine/threonine kinase 39)
- STX10 (syntaxin 10)
- TCAF1 (TRPM8 channel associated factor 1)
- TMA7 (translation machinery associated 7 homolog)
- TRADD (TNFRSF1A associated via death domain)
- TREX1 (three prime repair exonuclease 1)
- TRIM32 (tripartite motif containing 32)
- TRMT11 (tRNA methyltransferase 11)
- TUBB3 (tubulin beta 3 class III)
- TUBB8 (tubulin beta 8 class VIII)
- TWSG1 (twisted gastrulation BMP signaling modulator 1)
- UBE3A (ubiquitin protein ligase E3A)
- UNC119B (unc-119 lipid binding chaperone B)
- UXT (ubiquitously expressed prefoldin like chaperone)
- VMA22 (vacuolar ATPase assembly factor VMA22)
- VPS37C (VPS37C subunit of ESCRT-I)
- WDR44 (WD repeat domain 44)
- WDR70 (WD repeat domain 70)
- WDR81 (WD repeat domain 81)
- ZC3H13 (zinc finger CCCH-type containing 13)
- ZMAT2 (zinc finger matrin-type 2)
- ZMIZ1 (zinc finger MIZ-type containing 1)
- ZNF428 (zinc finger protein 428)
- ZNF516 (zinc finger protein 516)
- ZNF800 (zinc finger protein 800)

Set: OVCA420
cell line derived from Ovarian Carcinoma Tumour (Cell Model Passports, SIDM00967)
Link: https://cellmodelpassports.sanger.ac.uk/passports/SIDM00967
